GO term: methylation-dependent protein binding
Species: Canis lupus familiaris
Database: Gene Ontology annotations
Description: Binding to a protein upon methylation of the target protein.
Identifier: GO:0140034
Parent terms: is a modification-dependent protein binding
Aspect: molecular function
Evidence codes: IEA electronic annotation

Genes annotated directly (3):
- L3MBTL3 (L3MBTL histone methyl-lysine binding protein 3): enables, IEA
- PHF20L1 (PHD finger protein 20 like 1): enables, IEA
- SGF29 (SAGA complex associated factor 29): enables, IEA
